Organism: Caenorhabditis elegans
Source: Alliance of Genome Resources disease annotations
Evidence codes: IEA electronic annotation

Associated genes (1):
- dpy-19 (C-mannosyltransferase dpy-19): implicated via orthology, IEA based on DPY19L2 (Hsa)

Disease: spermatogenic failure 9
A male infertility characterized by round-headed spermatozoa lacking an acrosome and that has material basis in autosomal recessive inheritance in a mutation in the DPY19L2 gene on chromosome 12q14.
Identifier: DOID:0111156
Synonyms: complete globozoospermia; SPGF9; total globozoospermia
Parent terms: is a autosomal recessive disease; is a male infertility due to globozoospermia
